OTOGL (Homo sapiens): relations recorded in MSigDB transcription factor motif sets

OTOGL has its expression controlled by CBFA2T2; CBFA2T3; RUNX1; RUNX2.